lignin biosynthetic process (GO:0009809)
Arabidopsis thaliana, miEAA, GO Annotations indirect mature

microRNAs (1):
ath-miR397a
